Organism: Mus musculus
Source: miEAA, miRTarBase mature

microRNAs (6):
mmu-miR-466d-5p mmu-miR-466i-5p mmu-miR-466k mmu-miR-466l-5p mmu-miR-467e-5p mmu-miR-467h

microRNA set: Nkap
